# retinitis pigmentosa 11

Organism: Saccharomyces cerevisiae S288C
Source: Alliance of Genome Resources disease annotations
Evidence codes: IEA electronic annotation

A retinitis pigmentosa that has material basis in mutation in the PRPF31 gene on chromosome 19q13.

Associated genes (1):
- PRP31 (U4/U6-U5 snRNP complex subunit PRP31): implicated via orthology, IEA based on PRPF31 (Hsa), Prp31 (Dme), Prpf31 (Mmu), prp-31 (Cel)

Identifier: DOID:0110408
Synonyms: PRPF31-related condition; PRPF31-RELATED DISORDERS; RP11
Parent terms: is a autosomal dominant disease; is a retinitis pigmentosa
